Relations of Homo sapiens GIPC2 in MSigDB transcription factor motif sets, through Pathway Commons

GIPC2 has its expression controlled by FOXA2; HNF4A; HSF1; HSF2; NR3C1; PGR; SF1.